Organism: Homo sapiens
Source: Rat Genome Database disease ontology annotations
Evidence codes: ISO sequence orthology

Genes annotated directly (2):
- CSF1R (colony stimulating factor 1 receptor): ISO PMID:33841088
- SPP1 (secreted phosphoprotein 1): ISO PMID:15949549

Further genes annotated to more specific terms (1):
TLR9

Disease: Foreign-Body Reaction
Chronic inflammation and granuloma formation around irritating foreign bodies.
Identifier: DOID:9002438
Parent terms: is a Foreign Bodies; is a Inflammation
Child terms with annotated genes: Granuloma, Foreign-Body (1)
